adrenocorticotropic hormone deficiency
Danio rerio, Alliance of Genome Resources disease annotations

A hypopituitarrium that is characterized by a decreased or absent production of adrenocorticotropic hormone by the pituitary gland.

Identifier: DOID:0080150
Synonyms: ACTH deficiency; IAD; isolated ACTH deficiency; TBX19-RELATED CONDITION
Parent terms: is a genetic disease; is a Adrenal Insufficiency; is a hypopituitarism; is a hypoglycemia
Evidence codes: IEA electronic annotation

Associated genes (1):
- tbx19 (T-box transcription factor 19): implicated via orthology, IEA based on TBX19 (Hsa), Tbx19 (Mmu)
